BL1341 (DCLRE1C)
Homo sapiens, Harmonizome dataset NURSA Protein Complexes

Set type: protein complex
Association: protein-protein complex associations by identification of protein in complex recovered using IP-MS
Measurement: protein complex by immuno-precipitation followed by mass spectrometry

Genes (76):
- GTF2IRD1 (GTF2I repeat domain containing 1)
- CCT4 (chaperonin containing TCP1 subunit 4)
- RUVBL1 (RuvB like AAA ATPase 1)
- CCT5 (chaperonin containing TCP1 subunit 5)
- SLC46A3 (solute carrier family 46 member 3)
- RPS27A (ribosomal protein S27a)
- AGR3 (anterior gradient 3, protein disulphide isomerase family member)
- LILRB2 (leukocyte immunoglobulin like receptor B2)
- HDAC1 (histone deacetylase 1)
- RUVBL2 (RuvB like AAA ATPase 2)
- ARFGAP3 (ARF GTPase activating protein 3)
- ARFGAP2 (ARF GTPase activating protein 2)
- HSPA8 (heat shock protein family A (Hsp70) member 8)
- DDX5 (DEAD-box helicase 5)
- FLNA (filamin A)
- KDM1A (lysine demethylase 1A)
- HNRNPD (heterogeneous nuclear ribonucleoprotein D)
- FAM76B (family with sequence similarity 76 member B)
- FASN (fatty acid synthase)
- TRIP13 (thyroid hormone receptor interactor 13)
- NVL (nuclear VCP like)
- MAD1L1 (mitotic arrest deficient 1 like 1)
- ECT2 (epithelial cell transforming 2)
- PTBP1 (polypyrimidine tract binding protein 1)
- ANLN (anillin, actin binding protein)
- LMNA (lamin A/C)
- GAK (cyclin G associated kinase)
- DDX39A (DExD-box helicase 39A)
- GDF2 (growth differentiation factor 2)
- PCBP2 (poly(rC) binding protein 2)
- EIF4A2 (eukaryotic translation initiation factor 4A2)
- PRKDC (protein kinase, DNA-activated, catalytic subunit)
- RPRD2 (regulation of nuclear pre-mRNA domain containing 2)
- RACGAP1 (Rac GTPase activating protein 1)
- PHGDH (phosphoglycerate dehydrogenase)
- DSP (desmoplakin)
- HNRNPM (heterogeneous nuclear ribonucleoprotein M)
- SMC1A (structural maintenance of chromosomes 1A)
- TNIK (TRAF2 and NCK interacting kinase)
- TUBB (tubulin beta class I)
- HSP90AB1 (heat shock protein 90 alpha family class B member 1)
- ENPP2 (ectonucleotide pyrophosphatase/phosphodiesterase 2)
- ACTC1 (actin alpha cardiac muscle 1)
- TOP2A (DNA topoisomerase II alpha)
- HNRNPK (heterogeneous nuclear ribonucleoprotein K)
- UBR5 (ubiquitin protein ligase E3 component n-recognin 5)
- TARDBP (TAR DNA binding protein)
- EEF1A1 (eukaryotic translation elongation factor 1 alpha 1)
- ACTR3 (actin related protein 3)
- FHL3 (four and a half LIM domains 3)
- XRRA1 (X-ray radiation resistance associated 1)
- HSP90AA1 (heat shock protein 90 alpha family class A member 1)
- TUBA1B (tubulin alpha 1b)
- MBD3 (methyl-CpG binding domain protein 3)
- PARP1 (poly(ADP-ribose) polymerase 1)
- HSPA5 (heat shock protein family A (Hsp70) member 5)
- NUMA1 (nuclear mitotic apparatus protein 1)
- RBM39 (RNA binding motif protein 39)
- HSPA6 (heat shock protein family A (Hsp70) member 6)
- SFPQ (splicing factor proline and glutamine rich)
- HSPA1B (heat shock protein family A (Hsp70) member 1B)
- GTF2I (general transcription factor IIi)
- WAC (WW domain containing adaptor with coiled-coil)
- CNN2 (calponin 2)
- ACTB (actin beta)
- PTBP2 (polypyrimidine tract binding protein 2)
- XPO4 (exportin 4)
- TUBA3E (tubulin alpha 3e)
- PRKAA1 (protein kinase AMP-activated catalytic subunit alpha 1)
- DGKK (diacylglycerol kinase kappa)
- DCLRE1C (DNA cross-link repair 1C)
- BANP (BTG3 associated nuclear protein)
- MATR3 (matrin 3)
- TPI1 (triosephosphate isomerase 1)
- CRMP1 (collapsin response mediator protein 1)
- PCBP1 (poly(rC) binding protein 1)
